DEFB112 (Homo sapiens): relations recorded in curated interaction databases

DEFB112 interacts with HSF2BP (IntAct/BioGRID) [PMID 32296183]; KRTAP10-1 (BioGRID) [PMID 32296183]; VWC2L (IntAct/BioGRID) [PMID 32296183].